Organism: Danio rerio
Source: Alliance of Genome Resources curated wild-type expression
Aspect: zebrafish anatomy

Genes expressed here (1):
- dlx2b (distal-less homeobox 2b): (Hatching:Long-pec, RNA in situ) PMID:21118524

Structure: outer dental epithelium
Outer layer of the dental organ.
Identifier: ZFA:0005137
Synonyms: ode
Parent terms: is a dental epithelium; part of dental organ
